Organism: Homo sapiens
Source: Harmonizome dataset GO Biological Process Annotations 2015
Set type: biological process

Genes (15):
AHI1, ALDH1A2, CEP290, EN1, EN2, GLI2, HNF1B, KDM2B, NEUROG3, NFIB, SHH, SMAD1, SMAD9, SMARCA4, TBR1

Gene set: hindbrain development
The process whose specific outcome is the progression of the hindbrain over time, from its formation to the mature structure. The hindbrain is the posterior of the three primary divisions of the developing chordate brain, or the corresponding part of the adult brain (in vertebrates, includes the cerebellum, pons, and medulla oblongata and controls the autonomic functions and equilibrium). (Gene Ontology, GO_0030902)
Link: http://amigo.geneontology.org/amigo/term/GO:0030902
